Organism: Mus musculus
Source: Enrichr library MGI Mammalian Phenotype 2017
Set type: genes associated with a phenotype

Genes (130):
- Otx1 (orthodenticle homeobox 1)
- Inhba (inhibin beta-A)
- Hspa4 (heat shock protein family A (Hsp70) member 4)
- Cbx3 (chromobox 3)
- Gja1 (gap junction protein, alpha 1)
- Creb3l4 (cAMP responsive element binding protein 3-like 4)
- Usp2 (ubiquitin specific peptidase 2)
- Fndc3a (fibronectin type III domain containing 3A)
- Mcm9 (minichromosome maintenance 9 homologous recombination repair factor)
- Alkbh1 (alkB homolog 1, histone H2A dioxygenase)
- Alms1 (ALMS1, centrosome and basal body associated)
- Prokr2 (prokineticin receptor 2)
- Trip13 (thyroid hormone receptor interactor 13)
- Brd4 (bromodomain containing 4)
- Atm (ataxia telangiectasia mutated)
- Pten (phosphatase and tensin homolog)
- Baz1a (bromodomain adjacent to zinc finger domain 1A)
- DAZ2
- Ncoa2 (nuclear receptor coactivator 2)
- Rbp1 (retinol binding protein 1, cellular)
- CTSV
- Brip1 (BRCA1 interacting protein C-terminal helicase 1)
- Serpina5 (serine (or cysteine) peptidase inhibitor, clade A, member 5)
- Clcn2 (chloride channel, voltage-sensitive 2)
- Elmo1 (engulfment and cell motility 1)
- Bax (BCL2-associated X protein)
- Mad2l2 (MAD2 mitotic arrest deficient-like 2)
- Vrk1 (vaccinia related kinase 1)
- Arhgdia (Rho GDP dissociation inhibitor alpha)
- Ror2 (receptor tyrosine kinase-like orphan receptor 2)
- Kit (Kit proto-oncogene receptor tyrosine kinase)
- Cd59a (CD59a antigen)
- Bmp4 (bone morphogenetic protein 4)
- Hsd17b4 (hydroxysteroid (17-beta) dehydrogenase 4)
- Sirt1 (sirtuin 1)
- Lhcgr (luteinizing hormone/choriogonadotropin receptor)
- Egr4 (early growth response 4)
- Acvr2a (activin receptor IIA)
- Bcl2l2 (BCL2-like 2)
- Dmrt1 (doublesex and mab-3 related transcription factor 1)
- Cks2 (CDC28 protein kinase regulatory subunit 2)
- Fancm (Fanconi anemia, complementation group M)
- Rln1 (relaxin 1)
- Nkd1 (naked cuticle 1)
- Scmh1 (Scm polycomb group homolog 1)
- Cyp11a1 (cytochrome P450, family 11, subfamily a, polypeptide 1)
- Cdk4 (cyclin dependent kinase 4)
- Ppp1cc (protein phosphatase 1 catalytic subunit gamma)
- Sox3 (SRY (sex determining region Y)-box 3)
- Ccnb1ip1 (cyclin B1 interacting protein 1)
- Tex19.1 (testis expressed gene 19.1)
- Gba2 (glucosidase beta 2)
- Kitl (kit ligand)
- Kif18a (kinesin family member 18A)
- Galnt3 (polypeptide N-acetylgalactosaminyltransferase 3)
- Bad (BCL2-associated agonist of cell death)
- Gnrhr (gonadotropin releasing hormone receptor)
- Hmga1 (high mobility group AT-hook 1)
- Cdk2 (cyclin dependent kinase 2)
- M1ap (meiosis 1 associated protein)
- Kcnj6 (potassium inwardly-rectifying channel, subfamily J, member 6)
- Lama2 (laminin, alpha 2)
- Hip1 (huntingtin interacting protein 1)
- Alk (anaplastic lymphoma kinase)
- Map7 (microtubule-associated protein 7)
- Pot1b (protection of telomeres 1B)
- Dhh (desert hedgehog)
- Mei4 (meiotic double-stranded break formation protein 4)
- Gamt (guanidinoacetate methyltransferase)
- Adra1b (adrenergic receptor, alpha 1b)
- Fancl (Fanconi anemia, complementation group L)
- Tbpl1 (TATA box binding protein-like 1)
- Sox2 (SRY (sex determining region Y)-box 2)
- Taf7l (TATA-box binding protein associated factor 7 like)
- Akap9 (A kinase anchor protein 9)
- Esr1 (estrogen receptor 1 (alpha))
- SIAH1
- Npepps (aminopeptidase puromycin sensitive)
- Gnpat (glyceronephosphate O-acyltransferase)
- Nanos2 (nanos C2HC-type zinc finger 2)
- Ebf2 (early B cell factor 2)
- ZNF384
- Patz1 (POZ (BTB) and AT hook containing zinc finger 1)
- Zfp148 (zinc finger protein 148)
- Agps (alkylglycerone phosphate synthase)
- Prdm9 (PR domain containing 9)
- Wdr48 (WD repeat domain 48)
- Ocln (occludin)
- Cyp19a1 (cytochrome P450, family 19, subfamily a, polypeptide 1)
- Fos (Fos proto-oncogene, AP-1 transcription factor subunit)
- Rad50 (RAD50 double strand break repair protein)
- Mcph1 (microcephaly, primary autosomal recessive 1)
- Dmc1 (DNA meiotic recombinase 1)
- Kl (klotho)
- Sohlh1 (spermatogenesis and oogenesis specific basic helix-loop-helix 1)
- Dmrtb1 (DMRT-like family B with proline-rich C-terminal, 1)
- Kdm3a (lysine (K)-specific demethylase 3A)
- Pepd (peptidase D)
- Jund (jun D proto-oncogene, AP-1 transcription factor subunit)
- Cldn11 (claudin 11)
- Slc19a1 (solute carrier family 19 (folate transporter), member 1)
- Ar (androgen receptor)
- Tdrd12 (tudor domain containing 12)
- Apex1 (apurinic/apyrimidinic endonuclease 1)
- Ccne2 (cyclin E2)
- Fancg (Fanconi anemia, complementation group G)
- Phf13 (PHD finger protein 13)
- Pms2 (PMS1 homolog2, mismatch repair system component)
- Rad51c (RAD51 paralog C)
- Stx2 (syntaxin 2)
- Rapgef6 (Rap guanine nucleotide exchange factor (GEF) 6)
- TAZ
- Apaf1 (apoptotic peptidase activating factor 1)
- Sbf1 (SET binding factor 1)
- Hmgb2 (high mobility group box 2)
- Jam3 (junction adhesion molecule 3)
- Fancd2 (Fanconi anemia, complementation group D2)
- Pafah1b1 (platelet-activating factor acetylhydrolase, isoform 1b, subunit 1)
- Ranbp9 (RAN binding protein 9)
- Spo11 (SPO11 initiator of meiotic double stranded breaks)
- Katnal1 (katanin p60 subunit A-like 1)
- Rxrb (retinoid X receptor beta)
- Hsf2 (heat shock factor 2)
- THUMPD3-AS1
- Brdt (bromodomain, testis-specific)
- Fancc (Fanconi anemia, complementation group C)
- Piwil4 (piwi-like RNA-mediated gene silencing 4)
- Fshr (follicle stimulating hormone receptor)
- Rec8 (REC8 meiotic recombination protein)
- Sult1e1 (sulfotransferase family 1E, member 1)

Gene set: MP:0002216 abnormal seminiferous tubule morphology
